Disease: Donohue syndrome
Species: Danio rerio
Database: Alliance of Genome Resources disease annotations
Description: A syndrome that is characterized by protuberant and low-set ears, flaring nostrils, thick lips, enlarged secondary sex organs and overwhelming insulin resistance and has material basis in mutation within the INSR gene causing abnormalities in the insulin receptor.
Identifier: DOID:0050470
Synonyms: leprechaunism; leprechaunism syndrome
Parent terms: is a autosomal recessive disease; is a syndrome; is a Multiple Abnormalities; is a Craniofacial Abnormalities; is a diabetes mellitus
Evidence codes: IEA electronic annotation

Associated genes (2):
- insra (insulin receptor a): implicated via orthology, IEA based on INSR (Hsa), Insr (Mmu)
- insrb (insulin receptor b): implicated via orthology, IEA based on INSR (Hsa), Insr (Mmu)
